Organism: Homo sapiens
Source: ChEA3 tissue library, skin
Content: genes co-expressed with the factor in samples of this tissue

Co-expressed genes (300):
OTX2, VRTN, CENPVL1, RP11-141O19.1, TAFA4, UNC5D, USP44, CRIPTO, ZSCAN10, ZIC3, SYT6, CNMD, CRYGEP, LIN28B, NMRK2, PROKR1, KIF1A, CRIP3, YBX2, ZFP42, ADD2, GABRB3, POLR3G, RP1-302G2.5, SEPHS1,
CCDC92B, LIN28A, LL0XNC01-16G2.1, PDZD4, CHST4, SNRPN, RIMS4, SLC7A3, ZDHHC19, CLDN6, CAMKV, SALL4, PHC1, KLHDC7A, L1TD1, APELA, SCN4A, GAL3ST3, ALPL, BNIP3P9, ITLN2, PODXL, GALNT17, BEND4, TERF1,
FGFR4, UCMA, NR6A1, JPH4, SINHCAF, LRFN2, GRID2, RCOR2, MSX2P1, PHC1P1, TUNAR, ZDHHC22, NLGN4X, ZIC5, RP11-554D14.2, ZIC2, DNMT3B, GDF3, COL26A1, KLKB1, CNTNAP2, PROM1, C13orf42, TRIM71, SYT3,
PDYN, CECR2, LAPTM4B, ACVR2B, N4BP3, JPH3, ADCY5, LARP7, CACNG5, AASS, ANOS1, GLDC, IGLON5, KCNG3, GABRA5, PRM1, UGP2, GH2, ARID3B, SMPDL3B, GET1P1, LY6L, RAB17, KIRREL2, MSH2,
PABPC1L2B, DPEP3, C19orf84, RP11-420K14.3, SLC2A3, VASH2, LRRN1, GPR19, NNAT, ENTREP2, SCG3, B3GNT7, UNC13A, NKAIN1, KDR, KCNK5, ADCYAP1R1, AIF1L, KIF5C, PRSS46P, LHFPL4, CHST8, GPC4, JARID2, EPHA1,
CBX2, DPPA4, PHF21B, GRIK5, LRRC3B, SYT4, MFSD6L, MCRIP2P1, CD200, C16orf96, PRKCG, FAM163B, ANKRD24, DGKK, ABCB10P1, RASL11B, EPHA8, FZD5, PSIP1, PLA2G3, ATP1A2, IGSF21, PDE9A, TMEFF1, STRBP,
TSPAN33, HTR1A, PRDM14, TMEM132B, RNF2P1, DAZL, JADE1, SALL2, FIMP1, AMBP, NAP1L3, RP11-392E22.3, KLHL23, PROKR2, RBPMS2, UGT3A2, RAB3C, TET1, IQGAP2, ADCY2, NFE2L3, SLC16A1, PTPN5, LINGO1, NLN,
IGF2BP1, PIPOX, MAGEL2, CD24, HES3, TMEM178B, HRH3, MYCLP1, ROR1, TACR3, FAM131B, IGSF1, PRSS50, CHST13, PALM3, TEK, ECEL1P1, PRSS44P, CACNA2D2, SCAMP5, RP5-1155K23.4, OGDHL, RAB11FIP4, PIM2, NUDT10,
IGF2BP3, SYNDIG1L, RND2, VWDE, AF165138.7, HLA-DPB2, GHRHR, SEMA6A, CALB1, FGFBP3, CGNL1, RP11-240B13.2, HTR7, LPCAT1, CACNA1I, IL17RD, FRAS1, CENPVL3, CYP2S1, ADRA2B, HCN4, SYT1, FREM2, ANKRD18CP, CBS,
TMEM82, TCF15, PLPPR3, SLC29A1, PNMA3, TCEAL5, MSANTD3-TMEFF1, LCK, ENHO, KCTD8, ST6GAL1, GCNT2, SNAI3, TEX15, SYT2, LRRC37A12P, FXYD7, CELSR3, CUZD1, NIPSNAP1, ZNF589, LARGE2, MMP15, ATP1A3, IGFBP2,
PPP1R17, CGN, MYCN, EIF4E1B, KIF26A, WNK3, DCAF12L1, ALPK3, CRABP1, DPYSL3, GPR20, RPL39L, PODXL2, SUPT20HL2, FAM220CP, PVALB, HTR2C, AC027612.4, JAKMIP2, TNNI3, ADCY8, LCN10, ADGRL1, NUP210, FEZF1,
FNBP1L, FAM169A, GPR160, MT1H, CTD-2561J22.2, OLFM1, CALCR, PLAAT5, RP11-114H24.2, DBNDD1, KDM1A, RAB15, NLGN3, ERBB2, TUBB2B, GPC2, STK26, CRYGB, BHLHA9, CPNE9, TRIM24, MMP25, GFPT2, PRSS45P, RIMS3

Transcription factor: TBX22 (T-box transcription factor 22)
